LAN-6
Homo sapiens, Harmonizome dataset Sanger Dependency Map Cancer Cell Line Proteomics

Link: https://cellmodelpassports.sanger.ac.uk/passports/SIDM00330
Set type: cell line
Association: gene-cell line associations by differential expression of genes across cell lines
Measurement: protein expression by mass spectrometry

Higher abundance (98):
ABHD14A ADD1 ALYREF AMDHD2 AP3S2 ARHGDIA ASPSCR1 ATP6V0A1 ATP6V1A ATP6V1B2 ATP6V1D ATP6V1E1 ATP6V1H BABAM1 BRAP CAMK4 CCDC137 CCDC33 CD109 CEP44 CEP97 CHMP1A CHMP2A CLTA COL3A1
CTSH DCX DDX42 DIABLO DSC3 DUSP3 ENO2 GDI1 GGA3 GOLGA3 GSK3B GUK1 HAGH IAH1 ITGA1 KLC1 LAMTOR1 LAMTOR2 LAMTOR5 LDAH LMTK2 LYPLA2 MAGEA4 MAGI3 MAPRE3
METTL2B MMRN1 MVK NEDD8 NHSL2 NTPCR PCSK6 PCYT2 PDE4DIP PEPD PIP4K2B PLCB3 POGLUT1 PPM1G PPP2R5E PRPF31 PTPN11 PUM3 QDPR RAB7A RBP1 RHOB RUFY3 RUVBL1 RUVBL2
SAP30BP SART3 SCG2 SCOC SEZ6L2 SFSWAP STMN2 STUB1 STX2 TBCC TRAPPC4 TSPYL5 TUBB2B UAP1L1 UBE3C UBL5 VPS11 VPS33A VPS72 WBP2 YME1L1 YPEL5 ZNF512

Lower abundance (99):
- ACAA1 (acetyl-CoA acyltransferase 1)
- ADPGK (ADP dependent glucokinase)
- AKR7A2 (aldo-keto reductase family 7 member A2)
- ALDH18A1 (aldehyde dehydrogenase 18 family member A1)
- ALDH3A1 (aldehyde dehydrogenase 3 family member A1)
- ANKRD30B (ankyrin repeat domain 30B)
- ANXA2 (annexin A2)
- ARL1 (ARF like GTPase 1)
- ATAD3A (ATPase family AAA domain containing 3A)
- ATAD3B (ATPase family AAA domain containing 3B)
- AURKB (aurora kinase B)
- BNC1 (basonuclin zinc finger protein 1)
- C1D (C1D nuclear receptor corepressor)
- CARM1 (coactivator associated arginine methyltransferase 1)
- CBX2 (chromobox 2)
- CCDC97 (coiled-coil domain containing 97)
- CDK5RAP3 (CDK5 regulatory subunit associated protein 3)
- CENPK (centromere protein K)
- CNOT4 (CCR4-NOT transcription complex subunit 4)
- CPPED1 (calcineurin like phosphoesterase domain containing 1)
- CST3 (cystatin C)
- DDOST (dolichyl-diphosphooligosaccharide--protein glycosyltransferase non-catalytic subunit)
- DIP2B (DIP2 acetate--CoA ligase B (putative))
- DMD (dystrophin)
- DOCK5 (dedicator of cytokinesis 5)
- ELOF1 (elongation factor 1)
- EMC9 (ER membrane protein complex subunit 9)
- ERAP1 (endoplasmic reticulum aminopeptidase 1)
- FAHD2A (fumarylacetoacetate hydrolase domain containing 2A)
- FKBP11 (FKBP prolyl isomerase 11)
- FSAF1 (40S small subunit processome assembly factor 1)
- GGCX (gamma-glutamyl carboxylase)
- GPAA1 (glycosylphosphatidylinositol anchor attachment 1)
- GPC4 (glypican 4)
- HDAC1 (histone deacetylase 1)
- HINT3 (histidine triad nucleotide binding protein 3)
- HM13 (histocompatibility minor 13)
- HMOX2 (heme oxygenase 2)
- IFI16 (interferon gamma inducible protein 16)
- IGHG1 (immunoglobulin heavy constant gamma 1 (G1m marker))
- ILK (integrin linked kinase)
- JAGN1 (jagunal vesicle mediated transporter 1)
- KMT2D (lysine methyltransferase 2D)
- LLPH (LLP homolog, long-term synaptic facilitation factor)
- LONP2 (lon peptidase 2, peroxisomal)
- LRRC7 (leucine rich repeat containing 7)
- LVRN (laeverin)
- MAP4K5 (mitogen-activated protein kinase kinase kinase kinase 5)
- MAPK14 (mitogen-activated protein kinase 14)
- MLLT6 (MLLT6, PHD finger containing)
- MMP27 (matrix metallopeptidase 27)
- MPC1 (mitochondrial pyruvate carrier 1)
- MTHFD1L (methylenetetrahydrofolate dehydrogenase (NADP+ dependent) 1 like)
- MYO1D (myosin ID)
- NCOR1 (nuclear receptor corepressor 1)
- NDUFC2 (NADH:ubiquinone oxidoreductase subunit C2)
- NSRP1 (nuclear speckle splicing regulatory protein 1)
- ORC3 (origin recognition complex subunit 3)
- OSTC (oligosaccharyltransferase complex non-catalytic subunit)
- PARP4 (poly(ADP-ribose) polymerase family member 4)
- PCM1 (pericentriolar material 1)
- PEX14 (peroxisomal biogenesis factor 14)
- PIBF1 (progesterone immunomodulatory binding factor 1)
- PLA2G4A (phospholipase A2 group IVA)
- POFUT2 (protein O-fucosyltransferase 2)
- PRKCB (protein kinase C beta)
- PTCD1 (pentatricopeptide repeat domain 1)
- RABGAP1L (RAB GTPase activating protein 1 like)
- RBM7 (RNA binding motif protein 7)
- REXO2 (RNA exonuclease 2)
- RNF138 (ring finger protein 138)
- RPF1 (ribosome production factor 1 homolog)
- RPL37A (ribosomal protein L37a)
- RPN2 (ribophorin II)
- RRBP1 (ribosome binding protein 1)
- S100A11 (S100 calcium binding protein A11)
- SCRN2 (secernin 2)
- SHMT2 (serine hydroxymethyltransferase 2)
- SIGMAR1 (sigma receptor chaperone 1)
- SNX17 (sorting nexin 17)
- SNX9 (sorting nexin 9)
- STK10 (serine/threonine kinase 10)
- STT3A (STT3 oligosaccharyltransferase complex catalytic subunit A)
- STT3B (STT3 oligosaccharyltransferase complex catalytic subunit B)
- SURF4 (surfeit 4)
- SYNCRIP (synaptotagmin binding cytoplasmic RNA interacting protein)
- TAX1BP1 (Tax1 binding protein 1)
- TCHHL1 (trichohyalin like 1)
- THAP4 (THAP domain containing 4)
- TMSB4Y (thymosin beta 4 Y-linked)
- TNNC2 (troponin C2, fast skeletal type)
- TRIO (trio Rho guanine nucleotide exchange factor)
- UFL1 (UFM1 specific ligase 1)
- UPF2 (UPF2 regulator of nonsense mediated mRNA decay)
- UQCC1 (ubiquinol-cytochrome c reductase complex assembly factor 1)
- VKORC1L1 (vitamin K epoxide reductase complex subunit 1L1)
- VRK1 (VRK serine/threonine kinase 1)
- ZFYVE16 (zinc finger FYVE-type containing 16)
- ZNF292 (zinc finger protein 292)
